Disease: familial restrictive cardiomyopathy 3
Species: Caenorhabditis elegans
Database: Alliance of Genome Resources disease annotations
Description: A restrictive cardiomyopathy that has material basis in heterozygous mutation in the TNNT2 gene on chromosome 1q32.1.
Identifier: DOID:0111427
Synonyms: RCM3; restrictive cardiomyopathy 3
Parent terms: is a restrictive cardiomyopathy
Evidence codes: IEA electronic annotation

Associated genes (4):
- tnt-3 (TropoNin T;Troponin T): implicated via orthology, IEA based on TNNT2 (Hsa)
- tnt-4 (Troponin T, skeletal muscle): implicated via orthology, IEA based on TNNT2 (Hsa)
- tnt-2 (Troponin T): implicated via orthology, IEA based on TNNT2 (Hsa)
- mup-2 (Troponin T): implicated via orthology, IEA based on TNNT2 (Hsa)
